Organism: Homo sapiens
Source: Harmonizome dataset ENCODE Transcription Factor Targets (part 1 of 4)
Set type: transcription factor
Association: target gene-transcription factor associations by binding of transcription factor near transcription start site of gene
Measurement: transcription factor DNA-binding by ChIP-seq

Genes (10918):
A1BG-AS1, A2M, A2ML1, A4GALT, A4GNT, AAA1, AAAS, AACS, AACSP1, AADAC, AADACL3, AADACL4, AADAT, AAGAB, AAK1, AAMDC, AAMP, AANAT, AAR2, AARD, AARS1, AARS2, AARSD1, AASDH, AASDHPPT,
AASS, AATF, ABAT, ABCA1, ABCA10, ABCA11P, ABCA12, ABCA13, ABCA15P, ABCA17P, ABCA2, ABCA3, ABCA4, ABCA5, ABCA6, ABCA7, ABCA8, ABCA9, ABCB1, ABCB10, ABCB11, ABCB4, ABCB5, ABCB6, ABCB7,
ABCB8, ABCB9, ABCC1, ABCC10, ABCC11, ABCC12, ABCC13, ABCC2, ABCC3, ABCC4, ABCC5, ABCC6, ABCC6P2, ABCC8, ABCC9, ABCD1, ABCD2, ABCD3, ABCD4, ABCE1, ABCF1, ABCF2, ABCF3, ABCG1, ABCG2,
ABCG4, ABCG5, ABCG8, ABHD1, ABHD10, ABHD11, ABHD12, ABHD12B, ABHD13, ABHD14A, ABHD14A-ACY1, ABHD14B, ABHD15, ABHD16A, ABHD16B, ABHD17A, ABHD17B, ABHD17C, ABHD18, ABHD2, ABHD3, ABHD4, ABHD5, ABHD6, ABHD8,
ABI1, ABI2, ABI3, ABI3BP, ABITRAM, ABL1, ABL2, ABLIM2, ABLIM3, ABO, ABR, ABRA, ABRACL, ABRAXAS1, ABRAXAS2, ABT1, ABTB1, ABTB2, ABTB3, ACAA1, ACAA2, ACACA, ACACB, ACAD10, ACAD11,
ACAD8, ACAD9, ACADL, ACADM, ACADS, ACADSB, ACADVL, ACAN, ACAP1, ACAP2, ACAP3, ACAT1, ACAT2, ACBD3, ACBD4, ACBD5, ACBD6, ACBD7, ACCS, ACCSL, ACD, ACE, ACE2, ACE3P, ACER1,
ACER2, ACER3, ACHE, ACIN1, ACKR1, ACKR2, ACKR3, ACKR5, ACLY, ACMSD, ACO1, ACO2, ACOT1, ACOT11, ACOT12, ACOT13, ACOT2, ACOT4, ACOT6, ACOT7, ACOT8, ACOT9, ACOX1, ACOX2, ACOX3,
ACOXL, ACP1, ACP2, ACP3, ACP5, ACP6, ACR, ACRBP, ACRV1, ACSBG1, ACSBG2, ACSF2, ACSF3, ACSL1, ACSL3, ACSL4, ACSL5, ACSL6, ACSM1, ACSM2B, ACSM3, ACSM6, ACSS1, ACSS2, ACSS3,
ACTA1, ACTA2, ACTB, ACTBL2, ACTC1, ACTG1, ACTG2, ACTL10, ACTL6A, ACTL6B, ACTL7A, ACTL7B, ACTL8, ACTL9, ACTMAP, ACTN1, ACTN2, ACTN3, ACTN4, ACTR10, ACTR1A, ACTR1B, ACTR2, ACTR3, ACTR3B,
ACTR3C, ACTR5, ACTR6, ACTR8, ACTRT1, ACTRT2, ACTRT3, ACVR1, ACVR1B, ACVR1C, ACVR2A, ACVR2B, ACVRL1, ACY1, ACY3, ACYP1, ACYP2, ADA, ADA2, ADAD2, ADAM10, ADAM11, ADAM12, ADAM15, ADAM17,
ADAM19, ADAM1A, ADAM2, ADAM20, ADAM20P1, ADAM22, ADAM23, ADAM28, ADAM29, ADAM30, ADAM32, ADAM33, ADAM3A, ADAM5, ADAM6, ADAM7, ADAM8, ADAM9, ADAMDEC1, ADAMTS1, ADAMTS10, ADAMTS12, ADAMTS13, ADAMTS14, ADAMTS15,
ADAMTS16, ADAMTS17, ADAMTS18, ADAMTS19, ADAMTS2, ADAMTS20, ADAMTS3, ADAMTS4, ADAMTS5, ADAMTS6, ADAMTS7, ADAMTS8, ADAMTS9, ADAMTS9-AS2, ADAMTSL1, ADAMTSL2, ADAMTSL3, ADAMTSL4, ADAMTSL5, ADAP1, ADAP2, ADAR, ADARB1, ADARB2, ADARB2-AS1,
ADAT1, ADAT2, ADAT3, ADCK1, ADCK2, ADCK5, ADCY1, ADCY10, ADCY2, ADCY3, ADCY4, ADCY5, ADCY6, ADCY7, ADCY8, ADCY9, ADCYAP1, ADCYAP1R1, ADD1, ADD2, ADD3, ADGB, ADGRA1, ADGRA2, ADGRA3,
ADGRB1, ADGRB2, ADGRB3, ADGRD1, ADGRD2, ADGRE1, ADGRE2, ADGRE5, ADGRF1, ADGRF2P, ADGRF3, ADGRF4, ADGRF5, ADGRG1, ADGRG2, ADGRG3, ADGRG4, ADGRG5, ADGRG6, ADGRG7, ADGRL1, ADGRL2, ADGRL3, ADGRL4, ADGRV1,
ADH1A, ADH1B, ADH4, ADH5, ADH6, ADH7, ADHFE1, ADI1, ADIG, ADIPOQ, ADIPOR1, ADIPOR2, ADIRF, ADISSP, ADK, ADM, ADM2, ADM5, ADNP, ADNP2, ADO, ADORA1, ADORA2A, ADORA2A-AS1, ADORA2B,
ADORA3, ADPGK, ADPRH, ADPRHL1, ADPRM, ADPRS, ADRA1A, ADRA1B, ADRA1D, ADRA2A, ADRA2B, ADRA2C, ADRB1, ADRB2, ADRB3, ADRM1, ADSL, ADSS1, ADSS2, ADTRP, AEBP1, AEBP2, AEN, AFAP1, AFAP1-AS1,
AFAP1L1, AFAP1L2, AFF1, AFF2, AFF3, AFF4, AFG1L, AFG3L1P, AFG3L2, AFM, AFMID, AFP, AFTPH, AGA, AGAP1, AGAP11, AGAP2, AGAP3, AGAP7P, AGAP9, AGBL1, AGBL2, AGBL3, AGBL4, AGBL5,
AGER, AGFG1, AGFG2, AGGF1, AGK, AGL, AGMAT, AGMO, AGO1, AGO2, AGO3, AGO4, AGPAT1, AGPAT2, AGPAT3, AGPAT4, AGPAT4-IT1, AGPAT5, AGPS, AGRN, AGRP, AGT, AGTPBP1, AGTR1, AGTR2,
AGTRAP, AGXT, AGXT2, AHCTF1, AHCY, AHCYL1, AHCYL2, AHDC1, AHI1, AHI1-DT, AHNAK, AHNAK2, AHR, AHRR, AHSA1, AHSA2P, AHSG, AHSP, AICDA, AIDA, AIF1, AIF1L, AIFM1, AIFM2, AIFM3,
AIG1, AIM2, AIMP1, AIMP2, AIP, AIPL1, AIRE, AIRIM, AIRN, AJAP1, AJM1, AJUBA, AK1, AK2, AK3, AK4, AK5, AK7, AK8, AK9, AKAIN1, AKAP1, AKAP10, AKAP11, AKAP12,
AKAP13, AKAP14, AKAP17A, AKAP19, AKAP4, AKAP5, AKAP6, AKAP7, AKAP8, AKAP8L, AKAP9, AKIP1, AKIRIN1, AKIRIN2, AKNA, AKNAD1, AKR1A1, AKR1B1, AKR1B10, AKR1B15, AKR1C1, AKR1C2, AKR1C3, AKR1C4, AKR1C6P,
AKR1C8, AKR1D1, AKR1E2, AKR7A2, AKR7A2P1, AKR7A3, AKR7L, AKT1, AKT1S1, AKT2, AKT3, AKTIP, ALAD, ALAS1, ALAS2, ALB, ALCAM, ALDH16A1, ALDH18A1, ALDH1A1, ALDH1A2, ALDH1A3, ALDH1B1, ALDH1L1, ALDH1L2,
ALDH2, ALDH3A1, ALDH3A2, ALDH3B1, ALDH3B2, ALDH4A1, ALDH5A1, ALDH6A1, ALDH7A1, ALDH8A1, ALDH9A1, ALDOA, ALDOB, ALDOC, ALG1, ALG10, ALG10B, ALG11, ALG12, ALG13, ALG14, ALG1L1P, ALG1L2, ALG2, ALG3,
ALG5, ALG6, ALG8, ALG9, ALK, ALKAL1, ALKAL2, ALKBH1, ALKBH2, ALKBH3, ALKBH4, ALKBH5, ALKBH6, ALKBH7, ALKBH8, ALLC, ALMS1, ALMS1P1, ALOX12, ALOX12B, ALOX12P2, ALOX15, ALOX15B, ALOX15P1, ALOX5,
ALOX5AP, ALOXE3, ALPG, ALPI, ALPK1, ALPK3, ALPL, ALPP, ALS2, ALS2CL, ALX1, ALX3, ALX4, ALYREF, AMACR, AMBN, AMBP, AMBRA1, AMD1, AMD1P2, AMDHD1, AMDHD2, AMELX, AMELY, AMER1,
AMER2, AMER3, AMFR, AMH, AMHR2, AMIGO1, AMIGO2, AMIGO3, AMMECR1, AMMECR1L, AMN, AMN1, AMOT, AMOTL1, AMOTL2, AMPD2, AMPD3, AMPH, AMT, AMY1A, AMY1B, AMY1C, AMY2A, AMY2B, AMZ1,
AMZ2, AMZ2P1, ANAPC1, ANAPC10, ANAPC11, ANAPC13, ANAPC15, ANAPC16, ANAPC2, ANAPC4, ANAPC5, ANAPC7, ANG, ANGEL1, ANGEL2, ANGPT1, ANGPT2, ANGPT4, ANGPTL1, ANGPTL2, ANGPTL3, ANGPTL4, ANGPTL5, ANGPTL6, ANGPTL7,
ANGPTL8, ANK1, ANK2, ANK3, ANKAR, ANKDD1A, ANKDD1B, ANKEF1, ANKFY1, ANKH, ANKHD1, ANKHD1-EIF4EBP3, ANKIB1, ANKK1, ANKLE1, ANKLE2, ANKMY1, ANKMY2, ANKRA2, ANKRD1, ANKRD10, ANKRD11, ANKRD12, ANKRD13A, ANKRD13B,
ANKRD13C, ANKRD13C-DT, ANKRD13D, ANKRD16, ANKRD17, ANKRD18A, ANKRD18B, ANKRD18DP, ANKRD19P, ANKRD2, ANKRD20A1, ANKRD20A11P, ANKRD20A2P, ANKRD20A3P, ANKRD20A4P, ANKRD20A5P, ANKRD20A8P, ANKRD20A9P, ANKRD22, ANKRD23, ANKRD24, ANKRD26, ANKRD26P1, ANKRD26P3, ANKRD27,
ANKRD28, ANKRD29, ANKRD30B, ANKRD30BL, ANKRD30BP2, ANKRD31, ANKRD33, ANKRD33B, ANKRD34A, ANKRD34B, ANKRD34C, ANKRD35, ANKRD36, ANKRD36B, ANKRD36BP1, ANKRD36BP2, ANKRD37, ANKRD39, ANKRD40, ANKRD40CL, ANKRD42, ANKRD44, ANKRD45, ANKRD46, ANKRD49,
ANKRD50, ANKRD52, ANKRD53, ANKRD54, ANKRD55, ANKRD6, ANKRD60, ANKRD63, ANKRD65, ANKRD7, ANKRD9, ANKS1A, ANKS1B, ANKS3, ANKS4B, ANKS6, ANKUB1, ANKZF1, ANLN, ANO1, ANO10, ANO2, ANO3, ANO5, ANO6,
ANO7, ANO8, ANO9, ANOS1, ANP32A, ANP32A-IT1, ANP32B, ANP32CP, ANP32D, ANP32E, ANPEP, ANTKMT, ANTXR1, ANTXR2, ANTXRL, ANXA1, ANXA11, ANXA13, ANXA2, ANXA2P1, ANXA2P2, ANXA2R, ANXA3, ANXA4, ANXA5,
ANXA6, ANXA7, ANXA8, ANXA8L1, ANXA9, AOAH, AOC2, AOC3, AOC4P, AOPEP, AOX1, AP1AR, AP1B1, AP1B1P1, AP1G1, AP1G2, AP1M1, AP1M2, AP1S1, AP1S2, AP1S3, AP2A1, AP2A2, AP2B1, AP2M1,
AP2S1, AP3B1, AP3B2, AP3D1, AP3M1, AP3M2, AP3S1, AP3S2, AP4B1, AP4E1, AP4M1, AP4S1, AP5B1, AP5M1, AP5S1, AP5Z1, APAF1, APBA1, APBA2, APBA3, APBB1, APBB1IP, APBB2, APBB3, APC,
APC2, APCDD1, APCDD1L, APCS, APEH, APEX1, APEX2, APH1A, APH1B, API5, APIP, APLF, APLN, APLNR, APLP1, APLP2, APMAP, APOA1, APOA2, APOA4, APOA5, APOB, APOBEC1, APOBEC2, APOBEC3A,
APOBEC3B, APOBEC3C, APOBEC3D, APOBEC3F, APOBEC3G, APOBEC3H, APOBEC4, APOBR, APOC1, APOC1P1, APOC2, APOC3, APOC4, APOC4-APOC2, APOD, APOE, APOF, APOH, APOL1, APOL2, APOL4, APOL5, APOL6, APOLD1, APOM,
APOO, APOOL, APP, APPBP2, APPL1, APPL2, APRT, APTX, AQP1, AQP10, AQP11, AQP12A, AQP12B, AQP2, AQP3, AQP4, AQP4-AS1, AQP5, AQP6, AQP7, AQP7P1, AQP7P3, AQP8, AQP9, AQR,
AR, ARAF, ARAP1, ARAP2, ARAP3, ARB2A, ARB2BP, ARC, ARCN1, AREG, AREL1, ARF1, ARF3, ARF4, ARF5, ARF6, ARFGAP1, ARFGAP2, ARFGAP3, ARFGEF1, ARFGEF2, ARFGEF3, ARFIP1, ARFIP2, ARFRP1,
ARG1, ARG2, ARGFX, ARGLU1, ARHGAP1, ARHGAP10, ARHGAP11A, ARHGAP11B, ARHGAP12, ARHGAP15, ARHGAP17, ARHGAP18, ARHGAP19, ARHGAP19-SLIT1, ARHGAP20, ARHGAP21, ARHGAP22, ARHGAP23, ARHGAP24, ARHGAP25, ARHGAP26, ARHGAP27, ARHGAP27P1, ARHGAP28, ARHGAP29,
ARHGAP30, ARHGAP31, ARHGAP32, ARHGAP33, ARHGAP35, ARHGAP36, ARHGAP39, ARHGAP4, ARHGAP40, ARHGAP42, ARHGAP44, ARHGAP45, ARHGAP5, ARHGAP5-AS1, ARHGAP6, ARHGAP8, ARHGAP9, ARHGDIA, ARHGDIB, ARHGDIG, ARHGEF1, ARHGEF10, ARHGEF10L, ARHGEF11, ARHGEF12,
ARHGEF15, ARHGEF16, ARHGEF17, ARHGEF18, ARHGEF2, ARHGEF25, ARHGEF26, ARHGEF26-AS1, ARHGEF28, ARHGEF3, ARHGEF37, ARHGEF38, ARHGEF39, ARHGEF4, ARHGEF40, ARHGEF5, ARHGEF6, ARHGEF7, ARHGEF9, ARID1A, ARID1B, ARID2, ARID3A, ARID3B, ARID3C,
ARID4A, ARID4B, ARID5A, ARID5B, ARIH1, ARIH2, ARIH2OS, ARK2N, ARL1, ARL10, ARL11, ARL13A, ARL13B, ARL14, ARL14EP, ARL15, ARL16, ARL17A, ARL2, ARL2-SNX15, ARL2BP, ARL3, ARL4A, ARL4C, ARL4D,
ARL5A, ARL5B, ARL5C, ARL6, ARL6IP1, ARL6IP4, ARL6IP5, ARL6IP6, ARL8A, ARL8B, ARL9, ARLN, ARMC1, ARMC10, ARMC12, ARMC2, ARMC3, ARMC5, ARMC6, ARMC7, ARMC8, ARMC9, ARMCX1, ARMCX2, ARMCX3,
ARMCX4, ARMCX5, ARMCX5-GPRASP2, ARMCX6, ARMH1, ARMH3, ARMH4, ARMS2, ARNT, ARNT2, ARPC1A, ARPC1B, ARPC2, ARPC3, ARPC4, ARPC4-TTLL3, ARPC5, ARPC5L, ARPIN, ARPIN-AP3S2, ARPP19, ARPP21, ARR3, ARRB1, ARRB2,
ARRDC1, ARRDC1-AS1, ARRDC2, ARRDC3, ARRDC4, ARRDC5, ARSA, ARSB, ARSD, ARSF, ARSG, ARSH, ARSI, ARSJ, ARSK, ARSL, ART1, ART3, ART4, ART5, ARTN, ARV1, ARVCF, ARX, AS3MT,
ASAH1, ASAH2, ASAH2B, ASAP1, ASAP1-IT1, ASAP2, ASAP3, ASB1, ASB10, ASB11, ASB12, ASB13, ASB14, ASB15, ASB16, ASB16-AS1, ASB17, ASB18, ASB2, ASB3, ASB4, ASB5, ASB6, ASB7, ASB8,
ASB9, ASB9P1, ASCC1, ASCC2, ASCC3, ASCL1, ASCL2, ASCL3, ASCL4, ASCL5, ASF1A, ASF1B, ASGR1, ASGR2, ASH1L, ASH2L, ASIC1, ASIC2, ASIC3, ASIC4, ASIC5, ASIP, ASL, ASMT, ASMTL-AS1,
ASNS, ASNSD1, ASPA, ASPDH, ASPG, ASPH, ASPHD1, ASPHD2, ASPM, ASPN, ASPRV1, ASPSCR1, ASRGL1, ASS1, ASTE1, ASTL, ASTN1, ASTN2, ASXL1, ASXL2, ASXL3, ASZ1, ATAD1, ATAD2, ATAD2B,
ATAD3A, ATAD3B, ATAD3C, ATAD5, ATAT1, ATCAY, ATE1, ATF1, ATF2, ATF3, ATF4, ATF5, ATF6, ATF6B, ATF7, ATF7IP, ATF7IP2, ATG10, ATG101, ATG12, ATG13, ATG14, ATG16L1, ATG16L2, ATG2A,
ATG2B, ATG3, ATG4A, ATG4B, ATG4C, ATG4D, ATG5, ATG7, ATG9A, ATG9B, ATIC, ATL1, ATL2, ATL3, ATM, ATMIN, ATN1, ATOH1, ATOH7, ATOH8, ATOSA, ATOSB, ATOX1, ATP10A, ATP10B,
ATP10D, ATP11A, ATP11AUN, ATP11B, ATP11C, ATP12A, ATP13A1, ATP13A2, ATP13A3, ATP13A4, ATP13A5, ATP1A1, ATP1A1-AS1, ATP1A2, ATP1A3, ATP1A4, ATP1B1, ATP1B2, ATP1B3, ATP1B4, ATP2A1, ATP2A2, ATP2A3, ATP2B1, ATP2B2,
ATP2B3, ATP2B4, ATP2C1, ATP2C2, ATP4A, ATP5F1A, ATP5F1B, ATP5F1C, ATP5F1D, ATP5F1E, ATP5F1EP2, ATP5IF1, ATP5MC1, ATP5MC2, ATP5MC3, ATP5ME, ATP5MF, ATP5MF-PTCD1, ATP5MG, ATP5MGL, ATP5MJ, ATP5PB, ATP5PD, ATP5PF, ATP5PO,
ATP6AP1, ATP6AP1L, ATP6AP2, ATP6V0A1, ATP6V0A2, ATP6V0A4, ATP6V0B, ATP6V0C, ATP6V0CP3, ATP6V0D1, ATP6V0D2, ATP6V0E1, ATP6V0E2, ATP6V1A, ATP6V1B1, ATP6V1B2, ATP6V1C1, ATP6V1C2, ATP6V1D, ATP6V1E1, ATP6V1F, ATP6V1G1, ATP6V1G2, ATP6V1G3, ATP6V1H,
ATP7A, ATP7B, ATP8A1, ATP8A2, ATP8B1, ATP8B2, ATP8B3, ATP8B4, ATP8B5P, ATP9A, ATP9B, ATPAF1, ATPAF2, ATPSCKMT, ATR, ATRAID, ATRIP, ATRN, ATRNL1, ATRX, ATXN1, ATXN10, ATXN1L, ATXN2, ATXN2L,
ATXN3, ATXN3L, ATXN7, ATXN7L1, ATXN7L2, ATXN7L3, ATXN7L3B, ATXN8OS, AUH, AUNIP, AUP1, AURKA, AURKAIP1, AURKB, AUTS2, AVEN, AVIL, AVL9, AVP, AVPI1, AVPR1A, AVPR1B, AVPR2, AWAT2, AXDND1,
AXIN1, AXIN2, AXL, AZGP1, AZGP1P1, AZI2, AZIN1, AZIN2, AZU1, B2M, B3GALNT1, B3GALNT2, B3GALT2, B3GALT4, B3GALT5, B3GALT5-AS1, B3GALT6, B3GAT1, B3GAT1-DT, B3GAT2, B3GAT3, B3GLCT, B3GNT1, B3GNT2, B3GNT3,
B3GNT4, B3GNT5, B3GNT6, B3GNT7, B3GNT8, B3GNT9, B4GALNT1, B4GALNT2, B4GALNT3, B4GALNT4, B4GALT1, B4GALT2, B4GALT3, B4GALT4, B4GALT5, B4GALT6, B4GALT7, B9D1, B9D2, BAALC, BAALC-AS2, BAAT, BABAM1, BABAM2, BACC1,
BACE1, BACE2, BACH1, BACH2, BAD, BAG1, BAG2, BAG3, BAG4, BAG5, BAG6, BAGE, BAGE2, BAGE3, BAGE4, BAGE5, BAHCC1, BAHD1, BAIAP2, BAIAP2L1, BAIAP2L2, BAIAP3, BAK1, BAMBI, BANF1,
BANF2, BANK1, BANP, BAP1, BARD1, BARHL1, BARHL2, BARX1, BARX2, BASP1, BASP1-AS1, BASP1P1, BATF, BATF2, BATF3, BAX, BAZ1A, BAZ1B, BAZ2A, BAZ2B, BBC3, BBIP1, BBLN, BBOF1, BBOX1,
BBS1, BBS10, BBS12, BBS2, BBS4, BBS5, BBS7, BBS9, BBX, BCAM, BCAN, BCAP29, BCAP31, BCAR1, BCAR3, BCAS1, BCAS2, BCAS3, BCAS4, BCAT1, BCAT2, BCCIP, BCDIN3D, BCHE, BCKDHA,
BCKDHB, BCKDK, BCL10, BCL11A, BCL11B, BCL2, BCL2A1, BCL2L1, BCL2L10, BCL2L11, BCL2L12, BCL2L13, BCL2L14, BCL2L15, BCL2L2, BCL2L2-PABPN1, BCL3, BCL6, BCL6B, BCL7A, BCL7B, BCL7C, BCL9, BCL9L, BCLAF1,
BCLAF3, BCO1, BCO2, BCOR, BCORL1, BCORP1, BCR, BCRP2, BCRP3, BCS1L, BCYRN1, BDH1, BDH2, BDKRB1, BDKRB2, BDNF, BDNF-AS, BDP1, BEAN1, BECN1, BEGAIN, BEND2, BEND3, BEND4, BEND5,
BEND6, BEND7, BEST1, BEST2, BEST4, BET1, BET1L, BEX1, BEX2, BEX4, BEX5, BFAR, BFSP1, BFSP2, BGLAP, BGN, BHLHA15, BHLHA9, BHLHE22, BHLHE23, BHLHE40, BHLHE41, BHMT, BHMT2, BICC1,
BICD1, BICD2, BICDL1, BICDL2, BICDL3P, BICRA, BICRAL, BID, BIK, BIN1, BIN2, BIN3, BIRC2, BIRC3, BIRC5, BIRC6, BIRC7, BIVM, BIVM-ERCC5, BKGD, BLCAP, BLID, BLK, BLM, BLMH,
BLNK, BLOC1S1, BLOC1S1-RDH5, BLOC1S2, BLOC1S3, BLOC1S4, BLOC1S5, BLOC1S5-TXNDC5, BLOC1S6, BLTP1, BLTP2, BLVRA, BLVRB, BLZF1, BMAL1, BMAL2, BMERB1, BMF, BMI1, BMP1, BMP10, BMP15, BMP2, BMP2K, BMP3,
BMP4, BMP5, BMP6, BMP7, BMP8A, BMP8B, BMPER, BMPR1A, BMPR1B, BMPR2, BMS1, BMS1P1, BMS1P4, BMX, BNC1, BNC2, BNIP1, BNIP2, BNIP3, BNIP3L, BNIP5, BNIPL, BOC, BOD1, BOD1L1,
BOD1L2, BOK, BOK-AS1, BOLA1, BOLA2, BOLA2B, BOLA3, BOLA3-DT, BOLL, BOP1, BORA, BORCS5, BORCS6, BORCS7, BORCS7-ASMT, BORCS8, BORCS8-MEF2B, BPESC1, BPGM, BPHL, BPI, BPIFA1, BPIFA2, BPIFA3, BPIFA4P,
BPIFB1, BPIFB2, BPIFB3, BPIFB4, BPIFB6, BPIFC, BPNT1, BPNT2, BPTF, BRAF, BRAP, BRAT1, BRCA1, BRCA2, BRCC3, BRD1, BRD10, BRD2, BRD3, BRD3OS, BRD4, BRD7, BRD7P3, BRD8, BRD9,
BRF1, BRF2, BRI3, BRI3BP, BRICD5, BRINP1, BRINP2, BRINP3, BRIP1, BRIX1, BRK1, BRME1, BRMS1, BRMS1L, BROX, BRPF1, BRPF3, BRS3, BRSK1, BRSK2, BRWD1, BRWD1-AS1, BRWD3, BSCL2, BSDC1,
BSG, BSN, BSN-DT, BSND, BSPH1, BSPRY, BST1, BST2, BSX, BTAF1, BTBD1, BTBD10, BTBD16, BTBD17, BTBD18, BTBD19, BTBD2, BTBD3, BTBD6, BTBD7, BTBD8, BTBD9, BTC, BTD, BTF3,
BTF3L4, BTF3P11, BTG1, BTG2, BTG3, BTG4, BTK, BTLA, BTN1A1, BTN2A1, BTN2A2, BTN2A3P, BTN3A1, BTN3A2, BTN3A3, BTNL10P, BTNL2, BTNL3, BTNL9, BTRC, BUB1, BUB1B, BUB3, BUD13, BUD31,
BYSL, BZW1, BZW2, C10orf105, C10orf120, C10orf53, C10orf62, C10orf67, C10orf71, C10orf88, C10orf90, C10orf95, C11orf16, C11orf21, C11orf24, C11orf40, C11orf42, C11ORF48, C11orf52, C11orf58, C11orf65, C11orf68, C11orf71, C11orf86, C11orf87,
C11orf91, C11orf96, C11orf97, C12orf42, C12orf43, C12orf56, C12orf57, C12orf60, C12orf71, C12orf75, C12orf76, C14orf119, C14orf132, C14orf180, C14orf39, C14orf93, C15orf32, C15orf40, C15orf61, C15orf62, C16orf46, C16orf54, C16orf78, C16orf82, C16orf86,
C16orf89, C16orf90, C16orf95, C17orf100, C17orf107, C17orf58, C17orf67, C17orf75, C17orf78, C18ORF21, C18orf32, C18orf54, C18orf63, C19orf12, C19orf25, C19orf33, C19orf38, C19orf44, C19orf47, C19orf48P, C19orf53, C19orf67, C19orf73, C19orf81, C1D,
C1GALT1, C1GALT1C1, C1orf115, C1orf116, C1orf122, C1orf141, C1orf146, C1orf159, C1orf162, C1orf174, C1orf198, C1orf21, C1orf210, C1orf216, C1orf220, C1orf226, C1orf35, C1orf50, C1orf52, C1orf53, C1orf54, C1orf56, C1orf74, C1orf87, C1orf94,
C1QA, C1QB, C1QBP, C1QC, C1QL1, C1QL2, C1QL3, C1QL4, C1QTNF1, C1QTNF12, C1QTNF2, C1QTNF3, C1QTNF4, C1QTNF5, C1QTNF6, C1QTNF7, C1QTNF8, C1QTNF9, C1QTNF9B, C1R, C1RL, C1RL-AS1, C1S, C2, C20orf141,
C20orf144, C20orf173, C20orf202, C20orf203, C20orf204, C20orf96, C21orf58, C21orf91, C21orf91-OT1, C22orf15, C22orf23, C22orf31, C22orf39, C22orf42, C22orf46P, C2CD2, C2CD2L, C2CD3, C2CD4A, C2CD4B, C2CD4C, C2CD4D, C2CD5, C2orf15, C2orf42,
C2orf66, C2orf68, C2orf69, C2orf72, C2orf76, C2orf81, C3, C3AR1, C3orf18, C3orf36, C3orf38, C3orf49, C3orf52, C3orf62, C3orf70, C3orf80, C3orf85, C3P1, C4BPA, C4BPB, C4orf33, C4orf36, C4orf46, C4orf51, C5,
C5AR1, C5AR2, C5orf15, C5orf22, C5orf24, C5orf34, C5orf47, C5orf52, C5orf58, C5orf63, C6, C6orf118, C6orf120, C6orf132, C6orf136, C6orf141, C6orf15, C6orf163, C6orf47, C6orf52, C6orf58, C6orf62, C6orf89, C7orf25, C7orf33,
C7orf57, C8A, C8B, C8G, C8orf33, C8orf34, C8orf44, C8orf44-SGK3, C8orf48, C8orf58, C8orf74, C8orf76, C8orf82, C8orf88, C9, C9orf152, C9orf163, C9orf40, C9orf43, C9orf50, C9orf72, C9orf78, C9orf85, CA1, CA10,
CA11, CA12, CA13, CA14, CA2, CA3, CA4, CA5A, CA5B, CA5BP1, CA6, CA7, CA8, CA9, CAAP1, CAB39, CAB39L, CABCOCO1, CABIN1, CABLES1, CABLES2, CABP1, CABP2, CABP4, CABP7,
CABS1, CABYR, CACFD1, CACHD1, CACNA1A, CACNA1B, CACNA1C, CACNA1D, CACNA1E, CACNA1F, CACNA1G, CACNA1H, CACNA1I, CACNA1S, CACNA2D1, CACNA2D2, CACNA2D3, CACNA2D4, CACNB1, CACNB2, CACNB3, CACNB4, CACNG1, CACNG2, CACNG3,
CACNG4, CACNG5, CACNG6, CACNG7, CACNG8, CACTIN, CACTIN-AS1, CACUL1, CACYBP, CAD, CADM1, CADM2, CADM3, CADM4, CADPS, CADPS2, CAGE1, CAHM, CALB1, CALB2, CALCA, CALCB, CALCOCO1, CALCOCO2, CALCR,
CALCRL, CALD1, CALHM1, CALHM2, CALHM3, CALHM4, CALHM5, CALHM6, CALM1, CALM2, CALM3, CALML3, CALML4, CALML5, CALML6, CALN1, CALR, CALR3, CALU, CALY, CAMK1, CAMK1D, CAMK1G, CAMK2A, CAMK2B,
CAMK2D, CAMK2G, CAMK2N1, CAMK2N2, CAMK4, CAMKK1, CAMKK2, CAMKMT, CAMKV, CAMLG, CAMP, CAMSAP1, CAMSAP2, CAMSAP3, CAMTA1, CAMTA2, CAND1, CAND2, CANT1, CANX, CAP1, CAP2, CAPG, CAPN1, CAPN10,
CAPN11, CAPN12, CAPN13, CAPN15, CAPN2, CAPN3, CAPN5, CAPN6, CAPN7, CAPN8, CAPN9, CAPNS1, CAPNS2, CAPRIN1, CAPRIN2, CAPS, CAPS2, CAPSL, CAPZA1, CAPZA2, CAPZA3, CAPZB, CARD10, CARD11, CARD14,
CARD16, CARD17P, CARD18, CARD19, CARD6, CARD8, CARD8-AS1, CARD9, CARF, CARHSP1, CARINH, CARM1, CARMIL1, CARMIL3, CARMN, CARNMT1, CARNS1, CARS1, CARS2, CARTPT, CASC15, CASC2, CASC3, CASD1, CASK,
CASKIN1, CASKIN2, CASP1, CASP10, CASP12, CASP14, CASP2, CASP3, CASP4, CASP5, CASP6, CASP7, CASP8, CASP8AP2, CASP9, CASQ1, CASQ2, CASR, CASS4, CAST, CASTOR1, CASTOR2, CASTOR3P, CASZ1, CAT,
CATIP, CATSPER1, CATSPER2, CATSPER2P1, CATSPER4, CATSPERB, CATSPERD, CATSPERE, CATSPERG, CATSPERT, CAV1, CAV2, CAV3, CBARP, CBFA2T2, CBFA2T3, CBFB, CBL, CBLB, CBLC, CBLL1, CBLN1, CBLN2, CBLN3, CBLN4,
CBR1, CBR3, CBR4, CBS, CBX1, CBX2, CBX3, CBX3P2, CBX4, CBX5, CBX6, CBX7, CBX8, CBY1, CBY3, CC2D1A, CC2D1B, CC2D2A, CC2D2B, CCAR1, CCAR2, CCBE1, CCDC102A, CCDC102B, CCDC106,
CCDC107, CCDC110, CCDC112, CCDC116, CCDC117, CCDC12, CCDC120, CCDC121, CCDC122, CCDC124, CCDC125, CCDC126, CCDC127, CCDC13, CCDC134, CCDC136, CCDC137, CCDC138, CCDC14, CCDC140, CCDC141, CCDC142, CCDC144A, CCDC144BP, CCDC144CP,
CCDC144NL, CCDC146, CCDC148, CCDC149, CCDC15, CCDC150, CCDC154, CCDC157, CCDC159, CCDC160, CCDC162P, CCDC163, CCDC166, CCDC167, CCDC169, CCDC169-SOHLH2, CCDC17, CCDC170, CCDC171, CCDC172, CCDC174, CCDC175, CCDC177, CCDC178, CCDC18,
CCDC180, CCDC181, CCDC182, CCDC183, CCDC184, CCDC185, CCDC186, CCDC187, CCDC190, CCDC191, CCDC197, CCDC198, CCDC22, CCDC24, CCDC25, CCDC28A, CCDC28B, CCDC3, CCDC30, CCDC32, CCDC33, CCDC34, CCDC38, CCDC39, CCDC40,
CCDC42, CCDC43, CCDC47, CCDC50, CCDC51, CCDC54, CCDC57, CCDC59, CCDC6, CCDC61, CCDC62, CCDC63, CCDC66, CCDC68, CCDC69, CCDC7, CCDC70, CCDC71, CCDC71L, CCDC73, CCDC74A, CCDC74B, CCDC77, CCDC78, CCDC8,
CCDC80, CCDC81, CCDC82, CCDC83, CCDC85A, CCDC85B, CCDC85C, CCDC86, CCDC87, CCDC88A, CCDC88B, CCDC88C, CCDC89, CCDC9, CCDC90B, CCDC91, CCDC92, CCDC93, CCDC97, CCDC9B, CCER1, CCER2, CCHCR1, CCIN, CCK,
CCKAR, CCKBR, CCL1, CCL11, CCL13, CCL14, CCL15, CCL16, CCL17, CCL18, CCL19, CCL2, CCL20, CCL21, CCL22, CCL23, CCL24, CCL25, CCL27, CCL28, CCL3, CCL3L1, CCL3L3, CCL4, CCL4L1,
CCL4L2, CCL5, CCL7, CCL8, CCM2, CCM2L, CCN1, CCN2, CCNA1, CCNA2, CCNB1, CCNB1IP1, CCNB2, CCNC, CCND1, CCND2, CCND3, CCNDBP1, CCNE1, CCNE2, CCNF, CCNG1, CCNG2, CCNH, CCNI,
CCNI2, CCNJ, CCNJL, CCNK, CCNL1, CCNL2, CCNO, CCNP, CCNQ, CCNQP1, CCNT1, CCNT2, CCNY, CCNYL1, CCP110, CCPG1, CCR1, CCR10, CCR2, CCR3, CCR4, CCR5, CCR6, CCR7, CCR8,
CCR9, CCRL2, CCS, CCSAP, CCSER1, CCSER2, CCT2, CCT3, CCT4, CCT5, CCT6A, CCT6A2P, CCT6A3P, CCT6B, CCT7, CCT8, CCT8L2, CCZ1, CCZ1B, CD101, CD109, CD14, CD151, CD160, CD163,
CD163L1, CD164, CD164L2, CD177, CD180, CD19, CD1A, CD1B, CD1C, CD1D, CD1E, CD2, CD200, CD200R1, CD207, CD209, CD22, CD24, CD244, CD247, CD248, CD27, CD274, CD276, CD28,
CD2AP, CD2BP2, CD300A, CD300C, CD300E, CD300LB, CD300LD, CD300LD-AS1, CD300LF, CD300LG, CD302, CD320, CD33, CD34, CD36, CD37, CD38, CD3D, CD3E, CD3G, CD4, CD40, CD44, CD46, CD47,
CD48, CD5, CD52, CD53, CD55, CD58, CD59, CD6, CD63, CD68, CD69, CD7, CD70, CD72, CD74, CD79A, CD79B, CD80, CD81, CD82, CD83, CD84, CD86, CD8A, CD8B,
CD9, CD93, CD96, CD99L2, CD99P1, CDA, CDADC1, CDAN1, CDC123, CDC14A, CDC14B, CDC14C, CDC16, CDC20, CDC20B, CDC23, CDC25A, CDC25B, CDC25C, CDC26, CDC27, CDC34, CDC37, CDC37L1, CDC40,
CDC42, CDC42BPA, CDC42BPB, CDC42BPG, CDC42EP1, CDC42EP2, CDC42EP3, CDC42EP4, CDC42EP5, CDC42SE1, CDC42SE2, CDC45, CDC5L, CDC6, CDC7, CDC73, CDCA2, CDCA3, CDCA4, CDCA5, CDCA7, CDCA7L, CDCA8, CDCP1, CDCP2,
CDH1, CDH10, CDH11, CDH12, CDH13, CDH15, CDH16, CDH17, CDH18, CDH2, CDH20, CDH22, CDH23, CDH24, CDH26, CDH3, CDH4, CDH5, CDH6, CDH7, CDH8, CDH9, CDHR1, CDHR2, CDHR3,
CDHR4, CDHR5, CDIN1, CDIP1, CDIPT, CDK1, CDK10, CDK11A, CDK11B, CDK12, CDK13, CDK14, CDK15, CDK16, CDK17, CDK18, CDK19, CDK2, CDK20, CDK2AP1, CDK2AP2, CDK3, CDK4, CDK5, CDK5R1,
CDK5R2, CDK5RAP1, CDK5RAP2, CDK5RAP3, CDK6, CDK7, CDK8, CDK9, CDKAL1, CDKL1, CDKL2, CDKL3, CDKL4, CDKL5, CDKN1A, CDKN1B, CDKN1C, CDKN2A, CDKN2A-AS1, CDKN2AIP, CDKN2B, CDKN2B-AS1, CDKN2C, CDKN2D, CDKN3,
CDNF, CDO1, CDON, CDPF1, CDR1, CDR2, CDR2L, CDRT15, CDRT15P1, CDRT15P2, CDRT15P3, CDRT4, CDRT7, CDS1, CDS2, CDSN, CDT1, CDV3, CDX1, CDX2, CDX4, CDY1, CDY1B, CDY2A, CDY2B,
CDYL2, CEACAM1, CEACAM16, CEACAM18, CEACAM19, CEACAM21, CEACAM3, CEACAM4, CEACAM5, CEACAM6, CEACAM7, CEACAM8, CEBPA, CEBPB, CEBPD, CEBPE, CEBPG, CEBPZ, CECR2, CECR3, CECR7, CEL, CELA1, CELA2B, CELA3A,
CELA3B, CELF1, CELF2, CELF3, CELF4, CELF5, CELF6, CELP, CELSR1, CELSR2, CELSR3, CEMIP, CEMP1, CENATAC, CEND1, CENPA, CENPB, CENPBD1P, CENPC, CENPE, CENPF, CENPH, CENPI, CENPK, CENPL,
CENPM, CENPN, CENPO, CENPP, CENPQ, CENPS, CENPS-CORT, CENPT, CENPU, CENPV, CENPVL1, CENPW, CEP104, CEP112, CEP120, CEP126, CEP128, CEP131, CEP135, CEP15, CEP152, CEP162, CEP164, CEP170, CEP170B

Gene set: CTCF
CCCTC-binding factor (zinc finger protein). This gene is a member of the BORIS + CTCF gene family and encodes a transcriptional regulator protein with 11 highly conserved zinc finger (ZF) domains. This nuclear protein is able to use different combinations of the ZF domains to bind different DNA target sequences and proteins. Depending upon the context of the site, the protein can bind a histone acetyltransferase (HAT)-containing complex and function as a transcriptional activator or bind a histone deacetylase (HDAC)-containing complex and function as a transcriptional repressor. If the protein is bound to a transcriptional insulator element, it can block communication between enhancers and upstream promoters, thereby regulating imprinted expression. Mutations in this gene have been associated with invasive breast cancers, prostate cancers, and Wilms' tumors. Alternatively spliced transcript variants encoding different isoforms have been found for this gene. [provided by RefSeq, Jul 2010] (NCBI Entrez Gene Database, 10664)
Link: http://www.ncbi.nlm.nih.gov/gene/10664
